Organism: Candida parapsilosis CDC317
Source: Gene Ontology annotations
Aspect: biological process
Evidence codes: IEA electronic annotation

Genes annotated directly (1):
- MOB1 (Mob1p): acts upstream of or within, IEA

Further genes annotated to more specific terms (109):
- CPAR2_502520 (membrane insertase)
- GGA2 (phosphatidylinositol 4-phosphate-binding protein)
- CPAR2_100410 (uncharacterized protein)
- VPS2 (ESCRT-III subunit protein)
- VPS4 (AAA family ATPase)
- VPS36 (ESCRT-II subunit protein)
- PEX7 (Pex7p)
- CPAR2_212290 (uncharacterized protein)
- CPAR2_403530 (uncharacterized protein)
- SEC23 (GTPase-activating protein)
- CPAR2_803070 (Arf family guanine nucleotide exchange factor)
- CPAR2_700320 (uncharacterized protein)
- BUD7 (exomer complex subunit)
- VPS41 (Vps41p)
- CPAR2_501200 (sorting nexin 1)
- TOM22 (Tom22p)
- YPT31 (Rab family GTPase)
- CPAR2_303960 (E2 ubiquitin-conjugating protein)
- CPAR2_201100 (uncharacterized protein)
- USO1 (Uso1p)
- CPAR2_202320 (centrin)
- CPAR2_100630 (ESCRT-II subunit protein)
- HSE1 (ESCRT-0 subunit protein)
- CPAR2_110020 (uncharacterized protein)
- BNI1 (formin)
- APL4 (Apl4p)
- APE2 (metallo-aminopeptidase)
- IST1 (Ist1p)
- GEA2 (Arf family guanine nucleotide exchange factor)
- TOM20 (Tom20p)
- PEP12 (SNAP receptor)
- CPAR2_400430 (clathrin light chain)
- APL2 (Apl2p)
- MTR10 (Mtr10p)
- CPAR2_302920 (uncharacterized protein)
- SEC34 (Golgi transport complex subunit)
- CPAR2_805310 (uncharacterized protein)
- CPAR2_107390 (uncharacterized protein)
- MEC1 (protein kinase)
- VPS27 (ESCRT-0 subunit protein)
- VPS28 (ESCRT-I subunit protein)
- CPAR2_808530 (translocon subunit)
- VPS22 (ESCRT-II subunit protein)
- APM4 (Apm4p)
- CHC1 (clathrin heavy chain)
- CPAR2_211940 (uncharacterized protein)
- GDI1 (Gdi1p)
- CPAR2_302100 (uncharacterized protein)
- CPAR2_106230 (karyopherin beta)
- KIP2 (Kip2p)
- SEC27 (coatomer subunit beta')
- SEC26 (coatomer subunit beta)
- SRP101 (Signal recognition particle receptor subunit alpha)
- APM1 (Apm1p)
- SEC15 (Rab GTPase-binding exocyst subunit)
- CPAR2_108840 (putative serine/threonine protein kinase)
- CPAR2_208280 (importin-alpha export receptor)
- CPAR2_105900 (t-SNARE syntaxin)
- SSH1 (Ssh1p)
- SEC61 (translocon subunit)
- SEC62 (Sec63 complex subunit)
- ACF2 (Acf2p)
- CPAR2_400550 (clathrin light chain)
- SNF7 (ESCRT-III subunit protein)
- PGA63 (Pga63p)
- SAR1 (Arf family GTPase)
- TLG2 (Tlg2p)
- CPAR2_702120 (uncharacterized protein)
- RGD1 (Rgd1p)
- VPS17 (retromer subunit)
- PEP8 (retromer subunit)
- CBK1 (serine/threonine protein kinase)
- LKH1 (bifunctional aminopeptidase/epoxide hydrolase)
- CPAR2_804500 (uncharacterized protein)
- SEC21 (coatomer subunit gamma)
- CPAR2_211540 (uncharacterized protein)
- VPS20 (ESCRT-III subunit protein)
- CPAR2_210900 (uncharacterized protein)
- ENT3 (Ent3p)
- RAS1 (Ras family GTPase)
- APS3 (Aps3p)
- CRM1 (exportin)
- CPAR2_503180 (coatomer subunit alpha)
- CMD1 (calmodulin)
- VPS35 (retromer subunit)
- CPAR2_203120 (uncharacterized protein)
- VPS24 (ESCRT-III subunit protein)
- SSO2 (syntaxin)
- APL5 (Apl5p)
- CPAR2_402850 (uncharacterized protein)
- CPAR2_302670 (karyopherin alpha)
- CPAR2_109700 (retromer subunit)
- CPAR2_603580 (uncharacterized protein)
- CPAR2_602790 (uncharacterized protein)
- CPAR2_800920 (uncharacterized protein)
- CPAR2_403280 (uncharacterized protein)
- SEC24 (COPII subunit)
- RSP5 (NEDD4 family E3 ubiquitin-protein ligase)
- CPAR2_208730 (uncharacterized protein)
- IPL1 (aurora kinase)
- CPAR2_800980 (Golgi transport complex subunit)
- CPAR2_202380 (uncharacterized protein)
- CDC14 (phosphoprotein phosphatase)
- VTI1 (v-SNARE protein)
- VPS23 (ubiquitin-binding ESCRT-I subunit protein)
- VPS16 (tethering complex subunit)
- MYO2 (myosin 2)
- CPAR2_802900 (uncharacterized protein)
- NMD5 (Nmd5p)

GO term: intracellular protein localization
Any process in which a protein is transported to, or maintained in, a specific location.
Identifier: GO:0008104
Synonyms: cellular protein localisation; cellular protein localization; protein localisation
Parent terms: is a macromolecule localization
Child terms with annotated genes: intracellular protein transport (78); protein transport (90); protein localization to organelle (35); maintenance of protein location (4); protein insertion into membrane (4); protein localization to membrane (8); protein localization to cell division site (2); protein localization to cell tip (3); protein localization to cell periphery (12)
